Organism: Homo sapiens
Source: miEAA, miRPathDB GO Biological process mature

microRNAs (2):
- hsa-miR-125a-5p
- hsa-miR-205-5p

microRNA set: positive regulation of cytokine secretion
